# negative regulation of neuron death (GO:1901215)

Organism: Rattus norvegicus
Source: miEAA, GO Annotations mature

microRNAs (1):
rno-miR-200c-3p
